regulation of modification of synaptic structure
Bos taurus, Gene Ontology annotations

Any process that modulates the frequency, rate or extent of modification of synaptic structure.

Identifier: GO:1905244
Synonyms: regulation of synapse remodelling
Parent terms: is a regulation of synapse organization
Regulates: regulates modification of synaptic structure
Child terms with annotated genes: regulation of modification of synapse structure, modulating synaptic transmission (2); regulation of modification of postsynaptic structure (6)
Aspect: biological process
Evidence codes: IEA electronic annotation

Genes annotated directly (3):
- ABL1 (ABL proto-oncogene 1, non-receptor tyrosine kinase): involved in, IEA
- CLN3 (CLN3 lysosomal/endosomal transmembrane protein, battenin): involved in, IEA
- EPHA4 (EPH receptor A4): involved in, IEA

Further genes annotated to more specific terms (8):
EGLN1, RHOB, PDXP, RHOA, KIF5B, CYFIP1, ZDHHC17, PRMT8
